Organism: Mus musculus
Source: miEAA, miRBase Cluster precursor

microRNAs (2):
- mmu-mir-1911
- mmu-mir-1298

microRNA set: chrX 147064905 147107047
